Organism: Rattus norvegicus
Source: Rat Genome Database disease ontology annotations
Evidence codes: ISO sequence orthology

Genes annotated directly (1):
- Ccnk (cyclin K): ISO from OMIM; ISO from ClinVar PMID:25741868

Disease: INTELLECTUAL DEVELOPMENTAL DISORDER WITH HYPERTELORISM AND DISTINCTIVE FACIES
Identifier: DOID:9009238
Synonyms: IDDHDF
Parent terms: is a intellectual disability; is a Facies; is a Hypertelorism
